Transcription factor: SRSF3 (serine and arginine rich splicing factor 3)
Organism: Homo sapiens
Source: TFLink, small- and large-scale evidence (part 2 of 2)

Targets, continued:
MZF1, MZT2A, NAA11, NAA15, NAA50, NAA80, NACA2, NADK, NADSYN1, NAE1, NAF1, NAIF1, NAMPT, NANP, NAP1L1, NAP1L4, NAPG, NARF, NARS2, NAT10, NAT16, NBAS, NBEAL2, NBL1, NBN,
NBR1, NCAPG, NCAPG2, NCAPH, NCBP2, NCBP2AS2, NCK1, NCKAP1, NCKAP5L, NCKIPSD, NCOA1, NCOA4, NCOA6, NCOA7, NCOR2, NCR2, NCR3, NCR3LG1, NCSTN, NDEL1, NDFIP2, NDOR1, NDRG2, NDRG4, NDUFA11,
NDUFA12, NDUFA2, NDUFA5, NDUFA7, NDUFAF1, NDUFAF4, NDUFB1, NDUFB3, NDUFC1, NDUFS1, NDUFS2, NDUFS3, NEBL, NECTIN2, NEDD4L, NEIL1, NEK11, NEK2, NEK8, NEK9, NELFA, NELFE, NEU3, NEU4, NEXMIF,
NF1, NF2, NFASC, NFAT5, NFATC1, NFATC2, NFATC3, NFATC4, NFE2, NFE2L1, NFE2L2, NFE2L3, NFIB, NFKBIZ, NFRKB, NFU1, NFX1, NFYA, NFYB, NFYC, NGEF, NGLY1, NHSL3, NIFK, NINJ2,
NIPAL1, NIPAL2, NIPBL, NIPSNAP3B, NIT1, NKAPD1, NKIRAS1, NKRF, NLE1, NLK, NLN, NLRC5, NLRP1, NMBR, NMD3, NME1, NME4, NMNAT1, NMNAT2, NMRK1, NMT2, NMU, NOAZFP, NOCT, NOD1,
NOL4L, NOLC1, NOM1, NOP16, NOP2, NOP56, NOP9, NOS1, NOS3, NOSIP, NOTCH3, NOXA1, NPAS4, NPFFR1, NPHP3, NPHP4, NPLOC4, NPM1, NPM3, NPPB, NR1H2, NR2C2, NR2F2, NR4A2, NRBP2,
NRDC, NRF1, NRIP1, NRN1, NRROS, NRXN2, NSD1, NSD3, NSFL1C, NSG2, NSL1, NSMCE1, NT5C2, NT5DC1, NT5DC3, NT5M, NTHL1, NTMT1, NTNG2, NTRK3, NTSR2, NUCB1, NUCLEOLIN, NUDC, NUDCD3,
NUDT4, NUDT4B, NUDT5, NUDT6, NUFIP2, NUP107, NUP155, NUP210, NUP214, NUP54, NUP62, NUP85, NUSAP1, NUTM1, NXF1, NXN, OARD1, OAS3, OAZ1, OAZ3, OBSL1, OCIAD1, ODAD1, ODC1, OFD1,
OGA, OGFOD1, OGFOD2, OGFOD3, OGG1, OGT, OIP5, OLA1, OLFM1, OLFM2, OOEP, OPLAH, ORC2, ORC3, ORC4, ORC5, ORMDL1, OSBP2, OSBPL10, OSBPL5, OSBPL9, OSGIN1, OSTC, OTUB1, OTUD3,
OTUD4, OTUD5, OTULINL, OXA1L, OXLD1, OXNAD1, P2RX1, P4HB, PA2G4, PABPC1, PABPC1L, PABPC4, PABPN1, PACC1, PACS1, PACS2, PADI1, PADI2, PAFAH1B1, PAFAH2, PAGE2B, PAGE4, PAIP1, PAIP2, PAK1IP1,
PAK6, PALB2, PALS1, PALS2, PAM, PAM16, PAN3, PANK1, PANX1, PARK7, PARP12, PARP6, PARP8, PARP9, PARS2, PARVB, PATL2, PAX7, PAXBP1, PBX3, PCBP1, PCBP2, PCBP3, PCDH1, PCDHGA2,
PCDHGB5, PCDHGB7, PCED1A, PCGF1, PCGF2, PCGF3, PCK1, PCK2, PCLAF, PCMTD1, PCNT, PCNX3, PCP4, PCSK1, PCSK6, PCSK9, PCYOX1, PDCD2, PDCD6, PDE11A, PDE3B, PDE4C, PDE5A, PDE6A, PDE6D,
PDE7A, PDF, PDHX, PDIA3, PDIK1L, PDLIM7, PDP1, PDPK1, PDSS1, PDSS2, PDZD2, PDZD8, PDZK1IP1, PEBP1, PECAM1, PELI1, PELP1, PEMT, PENK, PER1, PER2, PEX14, PFAS, PFDN4, PFDN5,
PFKFB2, PFKL, PFKM, PFKP, PFN1, PFN4, PGAM1, PGAP2, PGBD3, PGBD4, PGF, PGGHG, PGLYRP2, PGM2L1, PGRMC2, PHACTR2, PHACTR4, PHAF1, PHC2, PHF1, PHF10, PHF19, PHF2, PHF20L1, PHF21A,
PHF23, PHF5A, PHF7, PHKA1, PHKA2, PHLDB1, PHOSPHO2, PHTF1, PHTF2, PI4KA, PI4KB, PIAS2, PICALM, PICK1, PIF1, PIGH, PIGO, PIGP, PIGR, PIGT, PIGV, PIGX, PIH1D1, PIH1D2, PIK3C2A,
PIK3C2B, PIK3CA, PIK3CD, PIK3R1, PIK3R2, PIM2, PIM3, PIN4, PINK1, PINX1, PIP4P2, PIP5KL1, PIPOX, PIR, PITPNM3, PITX1, PITX2, PKD1L2, PKM, PKMYT1, PKN1, PLA2G4B, PLA2G4E, PLAA, PLAAT5,
PLAG1, PLAGL1, PLAUR, PLCB3, PLCD1, PLEK2, PLEKHA3, PLEKHA4, PLEKHA5, PLEKHA6, PLEKHF1, PLEKHG2, PLEKHG5, PLEKHH2, PLEKHH3, PLEKHM3, PLEKHO1, PLIN3, PLK3, PLK4, PLPP2, PLRG1, PLSCR2, PLXDC1, PLXNA2,
PLXNB3, PLXND1, PM20D1, PMEL, PMM2, PMPCB, PMVK, PNISR, PNMA8C, PNN, PNOC, PNP, PNPLA1, PNPLA7, PNPLA8, PNRC2, POC5, PODNL1, PODXL, POFUT1, POFUT2, POLD1, POLD2, POLE2, POLE4,
POLG, POLG2, POLK, POLN, POLR1A, POLR1D, POLR1G, POLR2A, POLR2B, POLR2H, POLR2M, POLR3A, POLR3C, POLR3E, POLR3K, POM121C, POMT2, PON2, POP4, PORCN, POU2F1, POU2F2, POU2F3, POU5F1, PPA2,
PPAN, PPARA, PPFIA3, PPFIA4, PPFIBP2, PPHLN1, PPIB, PPIL2, PPM1B, PPM1H, PPP1CC, PPP1R13L, PPP1R18, PPP1R2, PPP1R26, PPP1R3B, PPP1R42, PPP2CA, PPP2CB, PPP2R1B, PPP2R2A, PPP2R3B, PPP2R5A, PPP2R5B, PPP2R5C,
PPP2R5E, PPP3R1, PPP4C, PPP4R1, PPP4R3A, PPP5C, PPP6R1, PPP6R3, PRAM1, PRAME, PRB2, PRCP, PRDM10, PRDM15, PRDM16, PRDM2, PRDM8, PRDX1, PRELID1, PRELID3A, PREP, PREPL, PREX1, PRIM1, PRKAA1,
PRKAB1, PRKACA, PRKAG1, PRKAG2, PRKCA, PRKCI, PRKCQ, PRKCSH, PRKCZ, PRKD2, PRKDC, PRLHR, PRMT1, PRMT2IP, PRMT6, PROC, PROM2, PROP1, PROS1, PROSER1, PRPF4, PRPF8, PRPSAP2, PRR12, PRR13,
PRR15, PRR27, PRR3, PRR4, PRR5L, PRRC1, PRRC2A, PRRC2C, PRRG2, PRSS21, PRSS22, PRSS33, PRSS38, PRSS51, PRSS57, PSAP, PSAPL1, PSAT1, PSCA, PSEN2, PSKH2, PSMA6, PSMA7, PSMB3, PSMB5,
PSMB6, PSMB7, PSMC2, PSMC5, PSMD11, PSMD13, PSMD14, PSMD2, PSMD4, PSMD7, PSMD8, PSME1, PSPH, PTBP1, PTCH1, PTCH2, PTDSS1, PTGES2, PTGR1, PTGS2, PTK7, PTMA, PTOV1, PTP4A1, PTP4A2,
PTPA, PTPDC1, PTPMT1, PTPN12, PTPN14, PTPN21, PTPN23, PTPN4, PTPN6, PTPN7, PTPRB, PTPRH, PTPRJ, PTPRS, PTS, PTTG1IP, PUM2, PURA, PURB, PURG, PUSL1, PWWP2A, PWWP3A, PXMP2, PXN,
PYCR1, PYCR2, PYCR3, PYDC1, PYGO2, PYROXD1, PYURF, QKI, QRICH1, QSER1, R3HCC1, R3HDM4, RAB10, RAB11A, RAB11B, RAB22A, RAB24, RAB25, RAB30, RAB31, RAB32, RAB33A, RAB3A, RAB43, RAB6B,
RAB7B, RAB9A, RABEP2, RABGGTA, RABL3, RACGAP1, RACK1, RAD1, RAD50, RAD51, RAD52, RAD9A, RALA, RALB, RALBP1, RALGAPA1, RALGDS, RALGPS1, RALGPS2, RAN, RANBP1, RANBP3, RANBP9, RANGAP1, RAP1B,
RAP1GDS1, RAP2B, RAPGEF3, RAPGEF4, RAPGEF6, RAPGEFL1, RARA, RARS2, RASAL3, RASD1, RASGRP2, RASL10B, RASSF7, RAVER1, RBBP5, RBBP6, RBBP7, RBL1, RBL2, RBM12B, RBM22, RBM23, RBM27, RBM28, RBM3,
RBM39, RBM4, RBM5, RBMX, RBMXL1, RBPJL, RBPMS, RBPMS2, RCC1, RCC1L, RCC2, RCN2, RCOR1, RECQL, RECQL4, RECQL5, REEP4, REEP6, REL, RELB, RELN, RELT, REPIN1, REPS1, RER1,
REST, REV3L, REXO1, REXO5, RFLNB, RFNG, RFWD3, RFX1, RFX2, RFX5, RFX7, RFXANK, RGCC, RGL1, RGL2, RGL3, RHBDD2, RHBDD3, RHBG, RHEB, RHNO1, RHOBTB2, RHOF, RHOQ, RHPN2,
RIBC1, RIC8A, RIC8B, RIMOC1, RINL, RIOX2, RIPK2, RIPOR2, RIPOR3, RITA1, RMC1, RMI1, RMND5B, RND2, RNF113A, RNF115, RNF123, RNF126, RNF145, RNF151, RNF212, RNF213, RNF216, RNF217, RNF220,
RNF225, RNF32, RNF4, RNF44, RNF6, RNH1, RNLS, RNPS1, ROBO4, ROCK1, ROCK2, ROGDI, ROR1, RORC, RPAP1, RPF2, RPH3AL, RPL10, RPL11, RPL12, RPL13, RPL14, RPL15, RPL17, RPL17-C18orf32,
RPL18, RPL18A, RPL19, RPL23, RPL23A, RPL27, RPL27A, RPL28, RPL3, RPL31, RPL34, RPL36AL, RPL37A, RPL39, RPL3L, RPL6, RPL7A, RPL9, RPLP0, RPN2, RPP25L, RPP38, RPRD1B, RPS10, RPS10-NUDT3,
RPS13, RPS15, RPS18, RPS19BP1, RPS20, RPS23, RPS24, RPS25, RPS26, RPS27, RPS28, RPS29, RPS3, RPS4X, RPS5, RPS6, RPS6KA1, RPS6KL1, RPS8, RPS9, RPSA, RPTOR, RPUSD2, RPUSD4, RRAGC,
RRAS2, RRBP1, RREB1, RRM1, RRM2, RRP1, RRP15, RSL1D1, RSL24D1, RSPH14, RSRP1, RTBDN, RTEL1-TNFRSF6B, RTF1, RTF2, RTL1, RTN4, RUBCN, RUSF1, RUVBL2, RWDD2A, RWDD2B, RWDD4, RXFP4, RXRB,
RYK, S100A3, S100P, S100PBP, SACK1A, SACK1F, SACS, SAE1, SAFB, SAMD13, SAMD14, SAMD15, SAMD4A, SAMD4B, SAMM50, SAP18, SAP30BP, SAPCD2, SARAF, SARDH, SARM1, SART1, SAT1, SATB2, SAXO6,
SBDS, SBNO2, SCAF4, SCAF8, SCAMP3, SCAMP5, SCAND1, SCAND3, SCAP, SCARA3, SCARB1, SCG3, SCGN, SCLT1, SCN4B, SCN5A, SCNN1A, SCRN1, SDAD1, SDE2, SDF2, SDHAF2, SDHD, SDK2, SEC13,
SEC14L1, SEC16A, SEC16B, SEC22A, SEC24A, SEC31A, SEC61A1, SEC61G, SECISBP2, SEH1L, SELENBP1, SELENOF, SELENOH, SELENOO, SELPLG, SEMA3F, SEMA4B, SEMA4G, SEMA6C, SEMA7A, SENP1, SEPSECS, SEPTIN2, SEPTIN8, SEPTIN9,
SERF2, SERHL2, SERINC3, SERINC5, SERP1, SERPINB6, SERPINE1, SERPINF1, SERPING1, SERPINH1, SERTAD2, SESTD1, SET, SETD1A, SETD6, SETD9, SF1, SF3A3, SF3B2, SF3B3, SF3B5, SF3B6, SFPQ, SFR1, SFSWAP,
SFT2D1, SFT2D2, SFT2D3, SFTPB, SGK1, SGMS1, SGSM3, SGTA, SGTB, SH2B1, SH2B3, SH2D2A, SH2D3C, SH3BP2, SH3BP5, SH3GLB2, SH3TC1, SHARPIN, SHE, SHF, SHISAL1, SHISAL2B, SHLD2, SHMT2, SHTN1,
SIAH1, SIGLECL1, SIL1, SIN3B, SIPA1L1, SIPA1L3, SIRT5, SIRT6, SIRT7, SIX5, SKA3, SKIC2, SKIC3, SKIC8, SKIDA1, SKIL, SLC11A2, SLC12A5, SLC12A6, SLC12A9, SLC15A3, SLC15A4, SLC16A1, SLC18B1, SLC1A4,
SLC1A5, SLC1A6, SLC22A14, SLC22A2, SLC22A23, SLC22A7, SLC23A1, SLC25A10, SLC25A12, SLC25A14, SLC25A15, SLC25A24, SLC25A28, SLC25A3, SLC25A36, SLC25A37, SLC25A39, SLC25A4, SLC25A45, SLC25A53, SLC25A6, SLC27A2, SLC2A11, SLC33A1, SLC34A1,
SLC34A2, SLC35A2, SLC35A3, SLC35A4, SLC35B1, SLC35D1, SLC35D4, SLC35E1, SLC35E2A, SLC35F2, SLC35H1, SLC38A1, SLC38A10, SLC38A2, SLC38A6, SLC38A8, SLC39A1, SLC39A13, SLC39A3, SLC39A7, SLC39A8, SLC3A2, SLC43A2, SLC43A3, SLC44A4,
SLC45A1, SLC45A2, SLC48A1, SLC4A5, SLC51A, SLC5A2, SLC5A6, SLC60A1, SLC67A1, SLC67A2, SLC6A1, SLC6A12, SLC6A20, SLC6A4, SLC7A10, SLC7A5, SLC7A6, SLC7A7, SLC8A2, SLC8B1, SLC9A1, SLC9A4, SLC9B2, SLCO2B1, SLCO4A1,
SLFN12, SLIT2, SLK, SLMAP, SMAD2, SMAD3, SMAD6, SMAP2, SMARCA4, SMARCD3, SMARCE1, SMC1A, SMC3, SMC4, SMC5, SMC6, SMCHD1, SMG7, SMG9, SMIM10L1, SMIM20, SMIM22, SMIM24, SMIM29, SMIM5,
SMNDC1, SMPD2, SMS, SMU1, SMURF2, SMYD2, SMYD3, SMYD5, SNAI2, SNAP23, SNAP29, SND1, SNED1, SNRNP200, SNRNP25, SNRNP27, SNRNP40, SNRPA1, SNRPC, SNRPE, SNRPN, SNUPN, SNX10, SNX14, SNX25,
SNX29, SNX3, SNX31, SNX5, SNX8, SNX9, SOCS3, SOD1, SOD2, SORBS1, SOS2, SOX6, SP1, SP110, SP2, SP3, SP4, SP5, SPA17, SPACA9, SPAG4, SPAG7, SPART, SPC25, SPCS2,
SPEF2, SPEG, SPEN, SPESP1, SPG21, SPG7, SPHK2, SPI1, SPIN1, SPINDOC, SPINT1, SPINT2, SPMIP6, SPOCD1, SPOCK2, SPRED2, SPRTN, SPRY4, SPRYD7, SPTAN1, SPTB, SPTBN4, SPTSSA, SPTSSB, SQSTM1,
SRCAP, SRCIN1, SRD5A1, SREBF1, SRGAP3, SRP19, SRP54, SRP72, SRPK3, SRPRA, SRPRB, SRRM1, SRRM2, SRRM3, SRRT, SRSF1, SRSF3, SRSF5, SRSF6, SRSF9, SSB, SSBP1, SSBP2, SSBP3, SSBP4,
SSR2, SSR3, SSU72, ST13, ST14, ST3GAL4, ST6GAL2, ST6GALNAC6, ST7, ST7L, ST8SIA6, STAG2, STAG3, STAP2, STAR, STARD10, STARD7, STARD9, STAT2, STAT3, STAT5A, STAT5B, STC2, STEAP2, STIM1,
STIM2, STK11, STK17B, STK24, STK26, STK3, STK32B, STK35, STK40, STKLD1, STMN1, STMND1, STOM, STOML2, STRA6, STRADB, STRAP, STRBP, STRIP1, STRN, STRN4, STT3A, STX10, STX17, STX18,
STX3, STX4, STX8, STXBP1, STXBP5, STYX, STYXL1, SUGCT, SUGP2, SUGT1, SULT6B1, SUMO1, SUN1, SUPT16H, SUPT5H, SUPT6H, SURF4, SURF6, SUSD3, SUV39H2, SUZ12, SVBP, SVOP, SVOPL, SWI5,
SWSAP1, SWT1, SYBU, SYCE2, SYCE3, SYDE2, SYK, SYMPK, SYNCRIP, SYNE4, SYNGAP1, SYNGR1, SYT10, SYT12, SYT17, SYTL4, SYVN1, SZRD1, SZT2, TAC1, TACC1, TACC3, TACR3, TADA2B, TADA3,
TAF10, TAF13, TAF1A, TAF1D, TAF2, TAF6, TAF9B, TAFA2, TAFAZZIN, TAMALIN, TANGO2, TANK, TAOK1, TAP2, TARS1, TASOR, TASOR2, TATDN1, TATDN3, TAX1BP1, TBC1D1, TBC1D10B, TBC1D10C, TBC1D14, TBC1D15,
TBC1D17, TBC1D19, TBC1D22A, TBC1D31, TBC1D5, TBC1D8, TBC1D9B, TBCCD1, TBCD, TBK1, TBKBP1, TBL1X, TBL1XR1, TBL2, TBPL1, TBX21, TBX4, TBXA2R, TBXAS1, TCAF1, TCEA1, TCEAL1, TCF12, TCF25, TCF3,
TCF7, TCHP, TCOF1, TCP1, TDRD10, TDRP, TEAD2, TEAD3, TEAD4, TECR, TEKTIP1, TENT2, TENT5A, TESMIN, TET2, TET3, TEX10, TEX2, TEX22, TEX29, TEX46, TEX9, TFAM, TFB1M, TFDP2,
TFF3, TFG, TFR2, TFRC, TGFA, TGFB2, TGFBRAP1, TGIF2, TGS1, THAP2, THAP5, THBS1, THOC1, THOC7, THPO, THUMPD1, THUMPD2, THUMPD3, THY1, TIA1, TIAL1, TICRR, TIFA, TIGD2, TIGD6,
TIGD7, TIMM17A, TIMM23, TIMM50, TIMM8A, TIMMDC1, TIMP1, TIPARP, TIPRL, TIRAP, TJAP1, TJP2, TJP3, TK1, TK2, TKFC, TKT, TLCD1, TLCD2, TLE2, TLE3, TLE5, TLE7, TLK1, TLK2,
TLN2, TLNRD1, TM2D2, TM7SF2, TM9SF1, TMA16, TMBIM4, TMBIM6, TMC6, TMCO6, TMED10, TMED5, TMED9, TMEM109, TMEM11, TMEM117, TMEM120B, TMEM123, TMEM128, TMEM129, TMEM131L, TMEM147, TMEM14C, TMEM154, TMEM161A,
TMEM164, TMEM167B, TMEM168, TMEM179, TMEM18, TMEM182, TMEM184A, TMEM186, TMEM217, TMEM222, TMEM231, TMEM234, TMEM235, TMEM238, TMEM247, TMEM248, TMEM259, TMEM263, TMEM33, TMEM41A, TMEM43, TMEM44, TMEM59L, TMEM63A, TMEM68,
TMEM69, TMEM79, TMEM86A, TMEM86B, TMEM9, TMEM92, TMEM94, TMF1, TMIGD3, TMPO, TMPPE, TMPRSS13, TMSB4X, TMUB2, TMX4, TNFRSF10C, TNFRSF13C, TNFRSF1A, TNIP1, TNK2, TNNC1, TNNI3, TNNT1, TNPO1, TNPO2,
TNRC18, TNRC6C, TNXB, TOLLIP, TOMM22, TOMM40L, TOP1MT, TOP2A, TOP3B, TOPBP1, TOR3A, TP53, TP53BP1, TP53BP2, TP53I11, TP53I13, TP53I3, TPCN1, TPM1, TPMT, TPP2, TPRA1, TPT1, TRA2A, TRA2B,
TRABD2B, TRADD, TRAF2, TRAF7, TRAK1, TRAM1, TRAM2, TRAP1, TRAPPC1, TRAPPC10, TRAPPC11, TRAPPC12, TRAPPC2, TRAPPC2B, TRAPPC4, TRAPPC6B, TRAPPC8, TRAPPC9, TRBV6-6, TRIAP1, TRIB2, TRIB3, TRIM11, TRIM13, TRIM25,
TRIM26, TRIM37, TRIM41, TRIM52, TRIM56, TRIM59, TRIM72, TRIP10, TRIP6, TRIT1, TRMT1, TRMT11, TRMT112, TRMT1L, TRMT5, TRMU, TROAP, TRPM2, TRPM4, TRPV2, TRPV4, TRPV6, TRUB1, TRUB2, TSC1,
TSC22D1, TSC22D3, TSEN15, TSFM, TSKU, TSLIG3B, TSLIG3C, TSN, TSNAXIP1, TSPAN10, TSPAN31, TSPAN32, TSPAN4, TSPEAR, TSPOAP1, TSPYL6, TSSC4, TSSK1B, TSSK3, TST, TSTD1, TTC14, TTC17, TTC24, TTC28,
TTC3, TTC34, TTC39A, TTC9C, TTI2, TTK, TTLL12, TTLL9, TTYH1, TTYH3, TUBA1B, TUBA1C, TUBA4A, TUBB, TUBB2A, TUBB3, TUBB4B, TUBGCP3, TUFM, TUFT1, TULP2, TULP3, TUSC3, TUT4, TWF1,
TWF2, TXN2, TXNDC12, TXNDC15, TXNIP, TXNL4A, TXNL4B, TXNRD1, TXNRD2, TYK2, TYRO3, TYW1, TYW3, TYW5, TZMP1, U2AF2, UAP1, UBAC1, UBAC2, UBALD1, UBAP1, UBAP1L, UBAP2L, UBE2A, UBE2E1,
UBE2J1, UBE2J2, UBE2L6, UBE2N, UBE2O, UBE2Q2, UBE2R2, UBE2S, UBE2V2, UBE3A, UBE4B, UBIAD1, UBL7, UBN1, UBN2, UBP1, UBQLN4, UBR4, UBTF, UBXN4, UBXN6, UBXN8, UCHL1, UCK2, UFD1,
UFM1, UHMK1, ULK3, UNC13D, UNC45A, UNC50, UNC5CL, UNKL, UPK1A, UPP2, UQCC1, UQCC6, UQCR10, UQCRH, URB2, UROS, USF3, USH1C, USP10, USP14, USP16, USP19, USP20, USP22, USP3,
USP32, USP33, USP34, USP35, USP36, USP37, USP38, USP39, USP41P, USP42, USP48, USP51, USP9X, UTP11, UTP14A, UTP15, UTP4, UTS2B, UXT, VAC14, VAMP1, VAMP3, VAMP7, VAPA, VARS1,
VARS2, VAV2, VAV3, VCAN, VDAC2, VDAC3, VEGFA, VEGFB, VEZF1, VGF, VHL, VILL, VIM, VIPAS39, VIPR1, VKORC1, VMA12, VMP1, VOPP1, VPS13D, VPS16, VPS28, VPS36, VPS45, VPS4A,
VPS4B, VPS52, VPS54, VPS72, VPS9D1, VRK3, VRTN, VSIG10, VSIG10L, VSIG8, VSIR, VSTM2A, VTI1A, VWCE, WAC, WARS1, WASHC2C, WASHC4, WASL, WBP2, WDFY3, WDR1, WDR13, WDR20, WDR25,
WDR26, WDR27, WDR33, WDR36, WDR37, WDR41, WDR43, WDR45, WDR48, WDR53, WDR74, WDR77, WDR91, WEE1, WFDC2, WHAMM, WIPI1, WRAP53, WSB1, WSB2, WT1, WTAP, WWP2, XAGE3, XIAP,
XKR9, XPO1, XPO4, XPO6, XPOT, XRCC2, XRCC6, XRRA1, XTBD1, XYLT1, YAE1, YAF2, YARS1, YBEY, YEATS2, YEATS4, YES1, YIPF4, YIPF6, YIPF7, YKT6, YLPM1, YME1L1, YPEL2, YPEL5,
YRDC, YTHDC1, YTHDF2, YTHDF3, YWHAE, YWHAQ, YWHAZ, YY1AP1, ZAR1, ZBED4, ZBED5, ZBED8, ZBED8L, ZBTB1, ZBTB10, ZBTB14, ZBTB17, ZBTB21, ZBTB25, ZBTB3, ZBTB34, ZBTB35, ZBTB4, ZBTB41, ZBTB44,
ZBTB47, ZBTB5, ZBTB7A, ZBTB7C, ZBTB9, ZC3H12C, ZC3H12D, ZC3H14, ZC3H4, ZC3H7A, ZC3H8, ZC3HAV1, ZCCHC10, ZCCHC17, ZCCHC7, ZCCHC8, ZCRB1, ZCWPW1, ZCWPW2, ZDHHC14, ZDHHC18, ZDHHC2, ZDHHC24, ZDHHC5, ZDHHC6,
ZDHHC7, ZEB1, ZEB2, ZER1, ZFAND1, ZFAND2A, ZFAND5, ZFAND6, ZFC3H1, ZFP14, ZFP30, ZFP36, ZFP36L1, ZFP62, ZFP91, ZFP91-CNTF, ZFPL1, ZFPM1, ZFPM2, ZFR, ZFR2, ZFTA, ZFYVE19, ZIC2, ZIK1,
ZKSCAN1, ZKSCAN2, ZKSCAN8, ZMAT1, ZMAT5, ZMIZ1, ZMIZ2, ZMYM4, ZMYM5, ZMYM6, ZMYND11, ZMYND8, ZNF100, ZNF106, ZNF12, ZNF140, ZNF142, ZNF143, ZNF148, ZNF165, ZNF181, ZNF2, ZNF207, ZNF213, ZNF23,
ZNF236, ZNF24, ZNF263, ZNF266, ZNF267, ZNF274, ZNF276, ZNF280D, ZNF282, ZNF292, ZNF3, ZNF311, ZNF320, ZNF329, ZNF335, ZNF33B, ZNF343, ZNF354B, ZNF37A, ZNF384, ZNF385A, ZNF385C, ZNF391, ZNF397, ZNF398,
ZNF407, ZNF41, ZNF410, ZNF414, ZNF425, ZNF432, ZNF444, ZNF460, ZNF473, ZNF48, ZNF487, ZNF496, ZNF501, ZNF512, ZNF514, ZNF517, ZNF518A, ZNF552, ZNF555, ZNF558, ZNF566, ZNF567, ZNF569, ZNF570, ZNF574,
ZNF581, ZNF582, ZNF583, ZNF607, ZNF611, ZNF619, ZNF620, ZNF621, ZNF622, ZNF627, ZNF628, ZNF629, ZNF639, ZNF654, ZNF655, ZNF668, ZNF674, ZNF675, ZNF680, ZNF687, ZNF689, ZNF69, ZNF692, ZNF710, ZNF749,
ZNF75A, ZNF76, ZNF764, ZNF765, ZNF766, ZNF775, ZNF777, ZNF780A, ZNF780B, ZNF785, ZNF792, ZNF800, ZNF805, ZNF821, ZNF830, ZNF839, ZNF860, ZNFX1, ZNHIT2, ZNRD2, ZNRF3, ZP3, ZPR1, ZRANB2, ZSCAN12,
ZSCAN22, ZSCAN31, ZSCAN9, ZSWIM4, ZSWIM8, ZYX, ZZZ3
